pancreatic intraductal papillary-mucinous neoplasm
Saccharomyces cerevisiae S288C, Alliance of Genome Resources disease annotations

A pancreatic cancer that is characterized as a slow-growing epithelial neoplasm with ductal differentiation that arises from the exocrine pancreas and grows mostly within the pancreatic ducts.

Identifier: DOID:7575
Synonyms: IPMN
Parent terms: is a malignant exocrine pancreas neoplasm
Evidence codes: IEA electronic annotation

Associated genes (1):
- SCH9 (serine/threonine protein kinase SCH9): implicated via orthology, IEA based on AKT1 (Hsa)
